Set: npp-9
Organism: Caenorhabditis elegans
Source: WormEnrichr library PPI Hubs BioGRID 2018
Set type: interaction partners of the named gene

Genes (14):
ceh-45, eya-1, kle-2, mett-10, mpk-1, npp-4, npp-9, pmk-1, pygl-1, ran-1, samp-1, smo-1, vab-3, W03D8.8
